# NONHSAG000417

Organism: Homo sapiens
Source: miEAA, NPInter mature

microRNAs (3):
- hsa-miR-130a-3p
- hsa-miR-23c
- hsa-miR-27b-3p
